Organism: Aspergillus nidulans FGSC A4
Source: Gene Ontology annotations
Aspect: biological process
Evidence codes: IBA biological aspect of ancestor

Genes annotated directly (1):
- ANIA_04723 (ATP-dependent RNA helicase SUV3): involved in, IBA

Further genes annotated to more specific terms (1):
- ANIA_00951 (tRNase Z)

GO term: mitochondrial RNA 3'-end processing
Any process involved in forming the mature 3' end of an RNA molecule transcribed from a mitochondrial genome; occurs in the mitochondrion.
Identifier: GO:0000965
Parent terms: is a mitochondrial RNA processing; is a RNA 3'-end processing
Child terms with annotated genes: mitochondrial tRNA 3'-end processing (1)
